# outer membrane

Organism: Mus musculus
Source: Gene Ontology annotations
Aspect: cellular component
Evidence codes: IEA electronic annotation

The external membrane of Gram-negative bacteria or certain organelles such as mitochondria and chloroplasts; freely permeable to most ions and metabolites.

Genes annotated directly (1):
- Samm50 (SAMM50 sorting and assembly machinery component): located in, IEA

Further genes annotated to more specific terms (252):
Synj2bp, Bcl2a1a, Tafazzin, Mapkap1, Pebp1, 4930550C14Rik, Armcx3, Dao, Pptc7, Coasy, Tomm40l, Gdap1, Tomm70a, Vat1, Ugt2b35, Bid, Rhot2, Stmp1, Nos1, Plec, Wasf1, Acacb, Ppp2r2b, Phb2, Snca,
Mtx1, Cptp, Fundc1, Cnp, Tspo2, Mgst1, Armc1, Pgrmc1, Syne3, Nelfb, Sting1, Spire1, Vdac2, Psen1, Acsl5, Acsl6, Gck, Bnip3l, Nutf2, Gk2, Maoa, Agtr1a, Bax, Rmdn3, Pink1,
Ntrk3, Gpat2, Ugt2b37, Nipsnap2, Ltc4s, Star, Cisd2, Bri3bp, Spart, Armcx1, Tomm20, Prkn, Grk2, Pde2a, Foxo3, Marchf5, Bcl2l10, Mavs, Slc25a46, Mtch1, Dele1, Pi4kb, Rnf185, Fate1, Slc27a1,
Mief1, Snn, Lrpprc, Mtarc2, Vps13c, Miga2, Bcl2a1d, Fbxl4, Neu4, Cpt1b, Ptgs2, Epha4, Mgst3, Msto1, Bad, Sh3glb1, Nme4, Tigar, Abcb6, Aifm1, Mlxip, Fis1, Sox10, Gpr35, Ppp1r15a,
Emd, Cstad, Asl, Letmd1, Mims2, Slc44a2, Tmem53, Retsat, Slc44a1, Mtor, Opa1, Stard7, Bnip1, Rtn4ip1, Bcl2l2, Myo19, Smpd4, Nme3, Mtx2, Cyb5b, Acsl1, Rab11fip5, Usp30, Dnm1l, Slc25a4,
Traf3ip3, Bnip3, Tomm34, Smcp, Slc8a3, Dmd, Gykl1, Mtfr1l, Myoc, Vps13a, Ccdc127, Gimap3, Znfx1, Akap1, Mul1, Syne4, Slc22a3, Spata19, Smim26, Ghrhr, Dmpk, Ubb, Nlrx1, Hkdc1, Sigmar1,
Hk3, Tomm20l, Mtx3, Ugt2b5, Ubc, Tomm22, Ugt2b38, Tomm5, Rab32, Tomm6, Mief2, Bak1, Acsl4, Trabd, Slc25a47, Aifm2, Mt3, Muc20, Eno1, Bcl2l1, Armcx2, Cisd1, Armc10, Nme1, Qtrt1,
Cyb5r3, Cnr1, Fundc2, Tmem109, Prnp, Agpat4, Mff, Nucb2, Hax1, Capn10, Sarm1, Itpr3, Hk1, Atf2, Lrrk2, Ugt2b1, Clic4, Maob, Tspo, Mgarp, Rhot1, Spata18, Mfn2, Trim14, Acsl3,
Armc12, Ppp1cc, Rsad2, Ass1, Mfn1, Syne2, Ufl1, Bcl2, Ptrh2, Armcx6, Rps6kb1, Vdac1, Kmo, Angel1, Lpin1, Mtarc1, Hadhb, Gja1, Bok, Atad1, Phb1, Exd2, Slc11a2, Mtch2, Miga1,
Dnajc11, Moap1, Cpt1a, Vdac3, Serac1, Chdh, Sfxn2, Tomm40, Dhcr7, Gk, Kash5, Itprip, Nav3, Qtrt2, Syne1, Clmn, Mcl1, Pgam5, Misfa, Becn1, Hk2, Cox14, Gpam, Pigbos1, Pld6,
Tomm7, Ugt2b36

Identifier: GO:0019867
Parent terms: is a membrane
Child terms with annotated genes: organelle outer membrane (253)
